Organism: Homo sapiens
Source: ChEA3 tissue library, prostate
Content: genes co-expressed with the factor in samples of this tissue

Co-expressed genes (300):
KNOP1P3, KCNS1, TCP11, LIPF, ZNF541, SLC8A2, IGLV11-55, CRABP1, NRIP3, C1QTNF3, PCP2, RP11-692C24.3, ACTR3BP6, RPL7P22, LL22NC03-22A12.9, CER1, SAGE2P, GPR88, HMGB1P47, MEIOB, TDRD10, OR7E106P, OTOGL, RPL31P2, PTPRQ,
C9orf57, RP11-310A13.2, RPL23AP10, AC005722.4, RDH10, RP11-548K12.6, RP11-972K6.1, ZMAT4, RP11-471N19.1, DHCR7, RPL5P31, MEI1, PSMC1P4, UQCRHP3, H3P6, RPL36AP10, SNRPEP6, RP11-977G19.10, ITPKA, WNT11, RPL12P18, TEKTIP1, ADTRP, PCNAP4, RP11-364M6.1,
AC026954.6, OR1F1, MTCO1P30, CKLF, RP11-505K9.3, BOLA2B, HOMER2P2, OR2W6P, PLEKHG4, RP11-536P16.5, UNCX, TUBB1P1, GOLGA6L3P, LACTBL1, H2AB1, MED28P1, POM121L1P, NKX2-8, RPS29, LSM7, RP13-254B10.1, NKX2-1, RP11-512M8.5, RAX, RP11-736N17.11,
RP11-460N20.3, RPL37, CH507-216K13.1, CTD-2319I12.3, RP11-831F12.3, RP11-452N17.1, UCHL1, TSSK5P, RP11-216L13.21, ROMO1, SPATA25, RP11-630H24.4, PSMD4, RP11-589B3.7, SCX, CD70, RP1-85D24.1, RP11-255A11.4, MMP17, ICAM1, FTLP12, IQGAP3, BCAN, AC007967.4, PSORS1C2,
RPS21, YBX2P1, KIFC3, PFDN2, AC009238.8, COMMD3-BMI1, OPRK1, RP11-20I20.1, SLC4A2, NUP210P2, HMGN1P9, RP11-178C3.8, SBK3, MYBL1, FDPS, RPSAP71, TLX1, CALB2, CDC37, KIRREL2, ARHGAP45, PRR23A, LTV1P1, RNF212, ATP5MGP6,
DUS3L, CH17-262O2.1, DHX16, HOXB9, UBQLN4, RPL31P11, TMEFF1, RP11-83J16.1, CTSLP1, SLC16A13, CNTNAP3P2, NPM1P10, DUSP5P2, BARHL2, RP11-241M13.2, GAB4, AC090505.5, SYNGR3, SLC39A1, MAF1, ARL14EPL, RP11-178L8.4, FOXR1, OCA2, MELTF,
MTCL1, AIP, ECEL1P3, PTTG1IP, MRPS21, H2AC4, NAGS, DPY19L2P5, SNRPCP19, SLCO4A1, EFHD2, PKM, CTD-2547E10.3, PCNPP2, DPP9, LMNB2, IFTAP, KRTCAP2, BOP1, H4C11, BTF3P6, ATP10A, C1QL4, KCNK9, RPS28,
CT83, VARS2, CIAO2B, HPCAL1, LRFN4, RCE1, POLRMT, SIVA1, MYH9, CHRNB1, DNAAF2, ASPNAT, CKS1B, RTRAF, ATP5PD, C11orf68, DNPH1, ZFR2, MTND2P7, TXNRD1, RP11-509P12.1, TMEM183AP1, AC000041.10, TMEM158, TMEM200C,
HGS, IMPDH1P6, H3C7, DDX27, RP1-85D24.3, KRT8P28, SMIM11P1, CSNK1G2, PLPPR3, GTPBP2, GPR176, WRNIP1, KRT18P18, PNMA2, FGFR4, RP11-40F6.1, ZGLP1, TEX36, SCAMP3, PHB1, RP4-673D20.4, CERS2, NDUFA11, MKRN6P, MGAT2,
TSPAN15, AGT, PPP1R26, LINC02914, CCDC63, TIMM44, CTAGE14P, MFSD12, RHOXF1P2, MRPL9, SPAG4, TOMM5, RGL3, HMGB1P36, FLAD1, LRRC20, ARPC1B, COMMD3, FOXD1, GTF2H4, MTX1, DHX38, LHB, NKX2-4, SNRPG,
PKN1, GALNT2, B4GALNT1, SEMA4B, PFDN6, FBXW11P1, TARS1, UTS2R, FOXD4L6, ZSCAN16, IFNL4, CLK2, FLII, DRAP1, LZTR1, RP11-435I10.3, KHSRP, FMNL1, GIPC1, PDE4DIPP1, MVD, SMOX, PNPLA6, U2AF2, PTGER1,
CTD-2514C3.1, VPS72, H3C13, RING1, TMX1, SLC52A2, TAL2, H2BC11, LOXL2, MGAT5B, PSMA6, LL22NC03-80A10.11, ARB2BP, GFPT2, MT-ND4L, PDE4A, CACTIN, SLC29A2, IGKV1D-17, ANKRD63, RARRES2P2, MEPCE, LHX1, GOLGA8T, FLOT1

Transcription factor: GBX1 (gastrulation brain homeobox 1)
